Compound: LEO29102
Species: Homo sapiens
Database: Probes & Drugs

Targets (4):
- PDE4A (phosphodiesterase 4A): biochemical pActivity 8.55
- PDE4B (phosphodiesterase 4B): biochemical pActivity 8.55
- PDE4C (phosphodiesterase 4C): biochemical pActivity 8.55
- PDE4D (phosphodiesterase 4D): inhibitor; biochemical pActivity 8.3
